# larval SIFamide cell of pars intercerebralis

Organism: Drosophila melanogaster
Source: Alliance of Genome Resources curated wild-type expression

Neuron of the larval pars intercerebralis (PI) that expresses SIFamide (SIFa) (Park et al., 2008). There are two of these cells per hemisphere (Park et al., 2008). These cells are distinct from the PI neurons that express insulin like peptides, diuretic hormone 44 and dromyosuppressin (Park et al., 2008). All of these neurons have a major axon which projects to the contralateral side and extends into the ventral nerve cord, while a minor one projects to the deutocerebrum and tritocerebrum (Terhzaz et al., 2007).

Genes expressed here (1):
- SIFa (SIFamide): (third instar larval stage, immunohistochemistry) PMID:17126293; (third instar larval stage, RNA in situ) PMID:17126293; 1 more

Identifier: FBbt:00047217
Synonyms: PI 8-9
Parent terms: is a SIFamide cell of pars intercerebralis; is a larval neurosecretory cell of pars intercerebralis; is a larval peptidergic neuron
